mitochondrial respiratory chain complex i biogenesis
Homo sapiens, Harmonizome dataset GO Biological Process Annotations

The biogenesis of a mitochondrial respiratory chain complex I, a protein complex located in the mitochondrial inner membrane that forms part of the mitochondrial respiratory chain. Includes the synthesis of constituent proteins and their aggregation, arrangement and bonding together. (Gene Ontology, GO_0097031)

Link: http://amigo.geneontology.org/amigo/term/GO:0097031
Set type: biological process
Association: gene-biological process associations from curated gene annotations
Measurement: association by literature curation

Genes (16):
- ACAD9 (acyl-CoA dehydrogenase family member 9)
- BCS1L (BCS1 ubiquinol-cytochrome c reductase complex chaperone)
- COA1 (cytochrome c oxidase assembly factor 1)
- NDUFAF3 (NADH:ubiquinone oxidoreductase complex assembly factor 3)
- NDUFAF4 (NADH:ubiquinone oxidoreductase complex assembly factor 4)
- NDUFAF5 (NADH:ubiquinone oxidoreductase complex assembly factor 5)
- NDUFAF6 (NADH:ubiquinone oxidoreductase complex assembly factor 6)
- NDUFAF7 (NADH:ubiquinone oxidoreductase complex assembly factor 7)
- NDUFS4 (NADH:ubiquinone oxidoreductase subunit S4)
- NDUFS5 (NADH:ubiquinone oxidoreductase subunit S5)
- NDUFS7 (NADH:ubiquinone oxidoreductase core subunit S7)
- NDUFS8 (NADH:ubiquinone oxidoreductase core subunit S8)
- NUBPL (NUBP iron-sulfur cluster assembly factor, mitochondrial)
- OXA1L (OXA1L mitochondrial inner membrane insertase)
- TAFAZZIN (tafazzin, phospholipid-lysophospholipid transacylase)
- TIMM21 (translocase of inner mitochondrial membrane 21)
